Organism: Homo sapiens
Source: Rat Genome Database disease ontology annotations
Evidence codes: IAGP association of genotype and phenotype

Genes annotated directly (1):
- TNFRSF9 (TNF receptor superfamily member 9): IAGP from OMIM; IAGP from ClinVar PMID:17576681; IAGP from ClinVar PMID:25741868; 1 more

Disease: immunodeficiency 109
A primary immunodeficiency disease that is characterized by onset of recurrent sinopulmonary infections in childhood and that has material basis in homozygous mutation in the TNFRSF9 gene on chromosome 1p36.
Identifier: DOID:0061078
Synonyms: IMD109; immunodeficiency-109 with EBV-induced lymphoproliferation; immunodeficiency-109 with Epstein-Barr virus (EBV)-induced lymphoproliferation; immunodeficiency 109 with lymphoproliferation
Parent terms: is a autosomal recessive disease; is a primary immunodeficiency disease
